GO term: polyamine biosynthetic process
Species: Candida albicans SC5314
Database: Gene Ontology annotations
Description: The chemical reactions and pathways resulting in the formation of polyamines, any organic compound containing two or more amino groups.
Identifier: GO:0006596
Synonyms: polyamine anabolism; polyamine biosynthesis; polyamine formation; polyamine synthesis
Parent terms: is a polyamine metabolic process; is a biogenic amine biosynthetic process
Child terms with annotated genes: spermine biosynthetic process (1); spermidine biosynthetic process (3); putrescine biosynthetic process (3)
Aspect: biological process
Evidence codes: IEA electronic annotation; IGI genetic interaction; ISS sequence or structural similarity

Genes annotated directly (1):
- SPE1 (ornithine decarboxylase): acts upstream of or within, IGI with SGD:S000001667 PMID:9392083; ISS PMID:9294258; IEA

Further genes annotated to more specific terms (5):
SPE3 SPE2 GBU1 CAALFM_C113330CA AGT1
